Organism: Danio rerio
Source: Gene Ontology annotations
Aspect: biological process
Evidence codes: IMP mutant phenotype

Genes annotated directly (1):
- opa3 (outer mitochondrial membrane lipid metabolism regulator OPA3): acts upstream of or within, IMP PMID:20627962

GO term: regulation of buoyancy
Any process that modulates an organism's tendency or ability to rise or float in a fluid medium such as water or air, often through the use of stored gases.
Identifier: GO:0031413
Synonyms: buoyancy regulation
Parent terms: is a biological regulation
